Gene set: Elevated C-reactive protein
Species: Homo sapiens
Database: Enrichr library DisGeNET
Set type: genes associated with a disease
Resource: https://www.disgenet.org

Genes (26):
CFTR ANKRD55 HLA-DRB1 CPA1 PTPN22 TNFRSF1A IL2RB CTLA4 NLRP12 STAT4 CASR LACC1 IL2RA PRSS1 PRSS2 MIF CD247 NLRC4 IL6 TYK2 PTPN2 CTRC NLRP3 HLA-DPB1 SPINK1
PRTN3
